stature
Homo sapiens, Harmonizome dataset GeneRIF Biological Term Annotations

Set type: biological term
Association: gene-biological term associations from literature-supported statements describing functions of genes
Measurement: association by literature curation

Genes (72):
ADAMTS10, SLC39A1, LHX4, SHOX2, MECP2, TNF, IGF1R, PCNA, GHRL, PTPN11, VDR, GH2, LTBP3, FGFR3, NBAS, GSC, PQBP1, IGF2R, MCM4, SLC39A2, HRAS, TWIST1, SEMA3A, FBN1, KRAS,
SBF2, MC4R, ZBTB38, GHR, IGFBP3, NPR2, PTPN1, PIK3R1, SLC39A8, PTHLH, EXT2, PTPN6, ESR1, ACAN, MCM9, CUL7, ADAMTS17, LEPR, GHRHR, SOCS2, MED12, CFTR, RMRP, TNFRSF11A, TBX15,
OPHN1, GHSR, CYP21A2, XYLT1, GH1, IGF2, ZNF782, ZNF510, NOG, FLNB, JAK2, MRAP, POC1A, HMGB3, LEP, IGF1, SOCS3, SHOX, TRPV4, KDM5C, IGFALS, MC2R
